Organism: Saccharomyces cerevisiae S288C
Source: Gene Ontology annotations
Aspect: molecular function
Evidence codes: IBA biological aspect of ancestor; IDA direct assay; IMP mutant phenotype; ISA sequence alignment

Genes annotated directly (3):
- ATR1: enables, IMP PMID:19414602
- ATR2 (Atr2p): enables, ISA PMID:21621519
- BOR1 (Bor1p): enables, IMP PMID:12447444; IMP PMID:16923078; IDA PMID:17459946; IMP PMID:17459946; 1 more

GO term: borate efflux transmembrane transporter activity
Enables the transfer of borate from the inside of the cell to the outside of the cell across a membrane.
Identifier: GO:0080139
Parent terms: is a efflux transmembrane transporter activity
